# ZNF587

Organism: Homo sapiens
Source: miEAA, miRTarBase mature

microRNAs (84):
hsa-let-7a-5p, hsa-let-7b-5p, hsa-let-7c-5p, hsa-let-7d-5p, hsa-let-7e-5p, hsa-let-7f-5p, hsa-let-7g-5p, hsa-let-7i-5p, hsa-miR-106b-5p, hsa-miR-1247-3p, hsa-miR-1273h-5p, hsa-miR-149-3p, hsa-miR-1827, hsa-miR-1910-3p, hsa-miR-194-3p, hsa-miR-203b-3p, hsa-miR-21-5p, hsa-miR-2467-3p, hsa-miR-2909, hsa-miR-30b-3p, hsa-miR-30c-1-3p, hsa-miR-30c-2-3p, hsa-miR-31-5p, hsa-miR-3123, hsa-miR-3160-3p,
hsa-miR-3162-5p, hsa-miR-32-3p, hsa-miR-3612, hsa-miR-3689a-3p, hsa-miR-3689b-3p, hsa-miR-3689c, hsa-miR-3689d, hsa-miR-377-5p, hsa-miR-3927-3p, hsa-miR-3929, hsa-miR-4252, hsa-miR-4257, hsa-miR-4282, hsa-miR-4458, hsa-miR-4478, hsa-miR-4487, hsa-miR-4500, hsa-miR-4537, hsa-miR-455-3p, hsa-miR-4649-3p, hsa-miR-4650-3p, hsa-miR-4653-3p, hsa-miR-4695-5p, hsa-miR-4728-5p, hsa-miR-485-5p,
hsa-miR-495-5p, hsa-miR-548aa, hsa-miR-558, hsa-miR-5692b, hsa-miR-5692c, hsa-miR-5694, hsa-miR-6086, hsa-miR-6134, hsa-miR-6499-3p, hsa-miR-650, hsa-miR-6511a-5p, hsa-miR-6516-5p, hsa-miR-665, hsa-miR-6757-5p, hsa-miR-6768-5p, hsa-miR-6779-5p, hsa-miR-6780a-5p, hsa-miR-6781-5p, hsa-miR-6785-5p, hsa-miR-6788-5p, hsa-miR-6799-5p, hsa-miR-6831-5p, hsa-miR-6851-5p, hsa-miR-6877-5p, hsa-miR-6880-5p,
hsa-miR-6883-5p, hsa-miR-6884-5p, hsa-miR-7106-5p, hsa-miR-7158-3p, hsa-miR-7160-5p, hsa-miR-7847-3p, hsa-miR-887-5p, hsa-miR-889-3p, hsa-miR-98-5p
